# IFIT5

Organism: Homo sapiens
Source: miEAA, NPInter mature

microRNAs (22):
hsa-miR-29a-3p hsa-miR-619-3p hsa-miR-616-3p hsa-miR-519a-3p hsa-miR-519c-3p hsa-miR-20b-3p hsa-miR-526b-3p hsa-miR-155-3p hsa-miR-519b-3p hsa-miR-106a-3p hsa-miR-4266 hsa-miR-93-3p hsa-miR-20a-3p hsa-miR-373-3p hsa-miR-106b-3p hsa-miR-183-3p hsa-miR-519d-3p hsa-miR-17-3p hsa-miR-4329 hsa-miR-380-3p hsa-miR-765 hsa-miR-888-3p
